TG(16:0/22:6(4Z,7Z,10Z,13Z,16Z,19Z)/18:3(9Z,12Z,15Z))
Homo sapiens, Harmonizome dataset HMDB Metabolites of Enzymes

Link: http://www.hmdb.ca/metabolites/HMDB44634
Set type: metabolite
Association: protein-metabolite associations by manual literature curation
Measurement: association by literature curation

Genes (34):
APOA1, APOA4, APOA5, APOB, APOC3, APOE, CD36, CEL, CES1, CETP, CPT1A, CPT1B, CPT2, DGAT1, DGAT2, LIPA, LIPC, LIPE, LIPF, LIPG, LPL, MGLL, MOGAT1, MOGAT2, MOGAT3,
MTTP, P4HB, PLB1, PNLIP, PNLIPRP1, PNLIPRP2, PNPLA3, PNPLA4, SLC27A1
